neuron projection guidance
Macaca mulatta, Gene Ontology annotations

The process in which the migration of a neuron projection is directed to a specific target site in response to a combination of attractive and repulsive cues.

Identifier: GO:0097485
Synonyms: neuron process guidance; neuron protrusion guidance; neuronal cell projection guidance
Parent terms: is a neuron projection development; part of neuron projection morphogenesis
Child terms with annotated genes: axon guidance (141); sympathetic neuron projection guidance (2)
Aspect: biological process
Evidence codes: IBA biological aspect of ancestor; IEA electronic annotation

Genes annotated directly (3):
- ARHGAP35 (Rho GTPase activating protein 35): involved in, IEA
- EPHA4 (EPH receptor A4): involved in, IEA
- PLXNA1 (plexin A1): involved in, IBA

Further genes annotated to more specific terms (139):
A0A5F8A3D7 ADAM17 ANK1 ARHGEF25 ARK2C BOC BSG CDK5R1 CDK5R2 CHL1 CHN1 CNTN1 CNTN2 CNTN5 CSF1R CXCL12 CYFIP1 CYFIP2 DAG1 DCC DRAXIN DSCAM DSCAML1 ECE1 EDN1
EDN3 EDNRA EFNA1 EFNA2 EFNA3 EFNA5 EFNB1 EFNB2 EFNB3 EMB ENAH EPHA10 EPHA3 EPHA5 EPHA6 EPHA7 EPHA8 EPHB1 EPHB2 EPHB3 EPHB6 EVL FLRT3 FZD3 GAP43
IGSF9 KALRN KIF5C L1CAM LAMA2 LAMA3 LAMB1 LAMB2 LAMB3 LAMB4 LAMC1 LAMC2 LAMC3 LGI1 LHX1 LMO4 MEGF9 MYCBP2 MYPN NCAM1 NELL2 NEO1 NEXN NFASC NFIB
NOTCH1 NPTN NRCAM NRP1 NRP2 NTN1 NTN3 NTN4 NTN5 OTX2 PALLD PLXNA3 PLXNA4 PTK7 PTPRH PTPRJ PTPRM PTPRO RAC1 RAC3 RIC1 ROBO1 ROBO2 ROBO3 ROBO4
SEMA3A SEMA3B SEMA3C SEMA3D SEMA3E SEMA3F SEMA3G SEMA4A SEMA4B SEMA4C SEMA4D SEMA4F SEMA4G SEMA5A SEMA5B SEMA6A SEMA6B SEMA6C SEMA6D SEMA7A SLIT1 SLIT2 SLIT3 SMO TENM1
TENM2 TENM3 TENM4 TRIO TUBB3 UNC5A UNC5B UNC5C UNC5D USP33 VANGL2 VASP VEGFA WNT5A
